absent radius
Mus musculus, Mouse Genome Informatics, Mammalian Phenotype annotations of single-gene genotypes

missing the short bone of the lateral forearm

Identifier: MP:0000553
Synonyms: absence of radius
Parent terms: is a abnormal radius morphology

Genes whose perturbation gives this phenotype (9):
- Trp63 (transformation related protein 63): Trp63<tm1Fmc>/Trp63<tm1Fmc> PMID:10227294; Trp63<tm2Brd>/Trp63<tm2Brd> PMID:10227293; Trp63<tm1Brd>/Trp63<tm1Brd> PMID:10227293
- Hotair (HOX transcript antisense RNA (non-protein coding)): Hotair<tm1.1Hyc>/Hotair<tm1.1Hyc> PMID:24075995
- Gli3 (GLI-Kruppel family member GLI3): Gli3<Xt>/Gli3<Xt> PMID:6049666
- Sp8 (trans-acting transcription factor 8): Sp8<tm1Smb>/Sp8<tm1Smb> PMID:14526104
- Morc2a (microrchidia 2A): Morc2a<em1(IMPC)Wtsi>/Morc2a<em1(IMPC)Wtsi>
- Tfap2a (transcription factor AP-2, alpha): Tfap2a<tm1Will>/Tfap2a<tm1Will> PMID:8622766; Tfap2a<tm1Jae>/Tfap2a<tm1Jae> PMID:8622765
- Rdh10 (retinol dehydrogenase 10 (all-trans)): Rdh10<trex>/Rdh10<trex> PMID:17473173
- Fgf10 (fibroblast growth factor 10): Fgf10<tm1Ska>/Fgf10<tm1Ska> PMID:9916808
- Rspo2 (R-spondin 2): Rspo2<ftls>/Rspo2<ftls> PMID:12782276; Rspo2<ftls>/Rspo2<ftls> PMID:22610508
